LATS2
Homo sapiens, miEAA, NPInter mature

microRNAs (73):
- hsa-miR-1178-3p
- hsa-miR-1200
- hsa-miR-1228-3p
- hsa-miR-1244
- hsa-miR-125a-3p
- hsa-miR-125b-1-3p
- hsa-miR-1301-3p
- hsa-miR-140-3p
- hsa-miR-145-3p
- hsa-miR-15a-3p
- hsa-miR-15b-3p
- hsa-miR-16-1-3p
- hsa-miR-183-3p
- hsa-miR-195-3p
- hsa-miR-196b-3p
- hsa-miR-200b-3p
- hsa-miR-200c-3p
- hsa-miR-20a-3p
- hsa-miR-28-3p
- hsa-miR-29a-3p
- hsa-miR-302b-3p
- hsa-miR-302d-3p
- hsa-miR-30a-3p
- hsa-miR-30b-3p
- hsa-miR-30c-1-3p
- hsa-miR-30d-3p
- hsa-miR-30e-3p
- hsa-miR-3133
- hsa-miR-3157-5p
- hsa-miR-3163
- hsa-miR-3200-3p
- hsa-miR-329-3p
- hsa-miR-342-3p
- hsa-miR-362-3p
- hsa-miR-374a-3p
- hsa-miR-377-3p
- hsa-miR-378a-3p
- hsa-miR-424-3p
- hsa-miR-4251
- hsa-miR-4269
- hsa-miR-429
- hsa-miR-4305
- hsa-miR-4319
- hsa-miR-4324
- hsa-miR-4329
- hsa-miR-449b-3p
- hsa-miR-466
- hsa-miR-489-3p
- hsa-miR-497-3p
- hsa-miR-503-5p
- hsa-miR-509-3-5p
- hsa-miR-513a-3p
- hsa-miR-518c-3p
- hsa-miR-518f-3p
- hsa-miR-532-3p
- hsa-miR-544b
- hsa-miR-548a-3p
- hsa-miR-548b-3p
- hsa-miR-548e-3p
- hsa-miR-548g-3p
- hsa-miR-548l
- hsa-miR-548p
- hsa-miR-564
- hsa-miR-603
- hsa-miR-624-3p
- hsa-miR-646
- hsa-miR-770-5p
- hsa-miR-802
- hsa-miR-888-3p
- hsa-miR-891b
- hsa-miR-922
- hsa-miR-935
- hsa-miR-936
